# SAFB

Organism: Homo sapiens
Source: miEAA, NPInter mature

microRNAs (63):
hsa-miR-103a-2-5p, hsa-miR-107, hsa-miR-10a-3p, hsa-miR-10b-3p, hsa-miR-1197, hsa-miR-1229-3p, hsa-miR-1252-5p, hsa-miR-1283, hsa-miR-130a-3p, hsa-miR-1323, hsa-miR-15a-3p, hsa-miR-15b-3p, hsa-miR-16-1-3p, hsa-miR-183-3p, hsa-miR-184, hsa-miR-186-3p, hsa-miR-187-3p, hsa-miR-191-3p, hsa-miR-195-3p, hsa-miR-199a-5p, hsa-miR-199b-5p, hsa-miR-208a-3p, hsa-miR-208b-3p, hsa-miR-214-3p, hsa-miR-216a-3p,
hsa-miR-221-3p, hsa-miR-222-3p, hsa-miR-23a-3p, hsa-miR-23b-3p, hsa-miR-23c, hsa-miR-3129-5p, hsa-miR-3167, hsa-miR-331-3p, hsa-miR-338-3p, hsa-miR-3681-3p, hsa-miR-410-3p, hsa-miR-424-3p, hsa-miR-4261, hsa-miR-4289, hsa-miR-4291, hsa-miR-431-5p, hsa-miR-4323, hsa-miR-494-3p, hsa-miR-497-3p, hsa-miR-499a-3p, hsa-miR-520d-3p, hsa-miR-524-3p, hsa-miR-548d-3p, hsa-miR-548o-3p, hsa-miR-548v,
hsa-miR-548x-3p, hsa-miR-556-3p, hsa-miR-558, hsa-miR-570-3p, hsa-miR-605-5p, hsa-miR-610, hsa-miR-7-1-3p, hsa-miR-7-2-3p, hsa-miR-761, hsa-miR-885-3p, hsa-miR-887-3p, hsa-miR-922, hsa-miR-936
